PMC10043000-41598 2023 30904 MOESM1 ESM.docx-1-Down-regulated DEGs 3
Homo sapiens, Enrichr library Rummagene signatures

Study: PMC10043000
Set type: gene sets mined from supplementary tables of open-access papers
Resource: https://rummagene.com/

Labelled down (49):
- ALAS1 (5'-aminolevulinate synthase 1)
- ARGLU1 (arginine and glutamate rich 1)
- ATOX1 (antioxidant 1 copper chaperone)
- ATP6V1G2 (ATPase H+ transporting V1 subunit G2)
- CCNA1 (cyclin A1)
- CCNH (cyclin H)
- CISD1 (CDGSH iron sulfur domain 1)
- CRMP1 (collapsin response mediator protein 1)
- CRYM (crystallin mu)
- DCLK1 (doublecortin like kinase 1)
- E2F5 (E2F transcription factor 5)
- EIF3G (eukaryotic translation initiation factor 3 subunit G)
- ENO2 (enolase 2)
- FAM20B (FAM20B glycosaminoglycan xylosylkinase)
- GLRB (glycine receptor beta)
- GLRX (glutaredoxin)
- GNB5 (G protein subunit beta 5)
- GNG3 (G protein subunit gamma 3)
- GTF3C1 (general transcription factor IIIC subunit 1)
- HCCS (holocytochrome c synthase)
- HMGN2 (high mobility group nucleosomal binding domain 2)
- HTR2A (5-hydroxytryptamine receptor 2A)
- LAMP5 (lysosome associated membrane protein 5)
- MLLT11 (MLLT11 transcription factor 7 cofactor)
- MRPS17 (mitochondrial ribosomal protein S17)
- MTSS1 (MTSS I-BAR domain containing 1)
- NDUFA9 (NADH:ubiquinone oxidoreductase subunit A9)
- NDUFAB1 (NADH:ubiquinone oxidoreductase subunit AB1)
- PAK3 (p21 (RAC1) activated kinase 3)
- PFN2 (profilin 2)
- PHF14 (PHD finger protein 14)
- PNOC (prepronociceptin)
- PPCS (phosphopantothenoylcysteine synthetase)
- PPP1CB (protein phosphatase 1 catalytic subunit beta)
- PPP3CA (protein phosphatase 3 catalytic subunit alpha)
- PRDX1 (peroxiredoxin 1)
- RBMS1 (RNA binding motif single stranded interacting protein 1)
- RNF146 (ring finger protein 146)
- RRAGA (Ras related GTP binding A)
- SH3GLB1 (SH3 domain containing GRB2 like, endophilin B1)
- SLC30A3 (solute carrier family 30 member 3)
- SLC9A6 (solute carrier family 9 member A6)
- SUCLA2 (succinate-CoA ligase ADP-forming subunit beta)
- SULT4A1 (sulfotransferase family 4A member 1)
- SUPV3L1 (Suv3 like RNA helicase)
- TM9SF2 (transmembrane 9 superfamily member 2)
- TSC1 (TSC complex subunit 1)
- UBC (ubiquitin C)
- ZC3H14 (zinc finger CCCH-type containing 14)
